embryonic epithelial tube formation (GO:0001838)
Drosophila melanogaster, FlyEnrichr library GO Biological Process GeneRIF Predicted zscore

Set type: genes predicted for the term from their co-expression with genes already linked to it

Genes (122):
- ci (cubitus interruptus)
- magu (magu)
- drl (derailed)
- pyd (polychaetoid)
- hbs (hibris)
- Lrt (Leucine-rich tendon-specific protein)
- EcR (Ecdysone receptor)
- knk (knickkopf)
- Cad96Ca (Cadherin 96Ca)
- Sema2b (Semaphorin 2b)
- ss (spineless)
- ihog (interference hedgehog)
- dac (dachshund)
- zip (zipper)
- B-H2 (BarH2)
- qsm (quasimodo)
- en (engrailed)
- so (sine oculis)
- Ptp10D (Protein tyrosine phosphatase 10D)
- noc (no ocelli)
- dpp (decapentaplegic)
- shf (shifted)
- hh (hedgehog)
- ab (abrupt)
- sano (serrano)
- hid (head involution defective)
- sinu (sinuous)
- fj (four-jointed)
- uif (uninflatable)
- klar (klarsicht)
- fz2 (frizzled 2)
- vari (varicose)
- Nep2 (Neprilysin 2)
- ttk (tramtrack)
- Egfr (Epidermal growth factor receptor)
- mew (multiple edematous wings)
- Pcf11 (Pcf11 cleavage and polyadenylation factor subunit)
- stan (starry night)
- Dll (Distal-less)
- Nrx-IV (Neurexin IV)
- Dlish (Dachs ligand with SH3s)
- fng (fringe)
- TBPH (TAR DNA-binding protein-43 homolog)
- heph (hephaestus)
- numb (numb)
- Wnt5 (Wnt oncogene analog 5)
- Ance (Angiotensin converting enzyme)
- Tollo (tollo)
- salr (spalt-related)
- sdk (sidekick)
- ed (echinoid)
- ec (echinus)
- nkd (naked cuticle)
- kug (kugelei)
- wnd (wallenda)
- br (broad)
- wg (wingless)
- rst (roughest)
- esn (espinas)
- Toll-7 (Toll-7)
- fw (furrowed)
- Ser (Serrate)
- ara (araucan)
- B-H1 (BarH1)
- salm (spalt major)
- psq (pipsqueak)
- shg (shotgun)
- mth (methuselah)
- Psi (P-element somatic inhibitor)
- Gli (Gliotactin)
- grh (grainy head)
- eyg (eyegone)
- trn (tartan)
- Dys (Dystrophin)
- Tnks (tankyrase)
- DCP2 (Decapping protein 2)
- tkv (thickveins)
- Gfat1 (Glutamine:fructose-6-phosphate aminotransferase 1)
- crb (crumbs)
- CBP (sarcoplasmic calcium-binding protein)
- gl (glass)
- kkv (krotzkopf verkehrt)
- PKD (Protein Kinase D)
- Cad99C (Cadherin 99C)
- sas (stranded at second)
- eya (eyes absent)
- Nrg (Neuroglian)
- hth (homothorax)
- 18w (18 wheeler)
- ogre (optic ganglion reduced)
- tara (taranis)
- dlp (dally-like)
- tnc (tenectin)
- lbl (ladybird late)
- wit (wishful thinking)
- bowl (brother of odd with entrails limited)
- Dad (Daughters against dpp)
- Cirl (Calcium-independent receptor for alpha-latrotoxin)
- AdamTS-A (ADAM metallopeptidase with thrombospondin type 1 motif A)
- sd (scalloped)
- grn (grain)
- Inx2 (Innexin 2)
- emc (extra macrochaetae)
- mirr (mirror)
- N (Notch)
- twz (tiwaz)
- Fas3 (Fasciclin 3)
- jing (jing)
- ft (fat)
- Act5C (Actin 5C)
- ewg (erect wing)
- pk (prickle)
- rols (rolling pebbles)
- dally (division abnormally delayed)
- fra (frazzled)
- ds (dachsous)
- beta-Spec (beta Spectrin)
- rn (rotund)
- elB (elbow B)
- Inx3 (Innexin 3)
- PlexB (Plexin B)
- gukh (GUK-holder)
